Organism: Mus musculus
Source: MSigDB 2026.2.Mm, GO biological process

Members (5):
- Hsbp1 (heat shock factor binding protein 1)
- Hsbp1l1 (heat shock factor binding protein 1-like 1)
- Hspa1a (heat shock protein family A (Hsp70) member 1A)
- Hspa1b (heat shock protein family A (Hsp70) member 1B)
- Rbbp7 (retinoblastoma binding protein 7, chromatin remodeling factor)

Gene set: GOBP_CELLULAR_HEAT_ACCLIMATION
cellular heat acclimation
Exact source: GO:0070370
